Organism: Homo sapiens
Source: LncTarD

Negatively regulated targets (1):
- TRERNA1 (translation regulatory long non-coding RNA 1): Hepatocellular carcinoma, sponge, epithelial to mesenchymal transition(+); PMID 26608035

Regulator (lncRNA or gene): miR-190a (microRNA 190a)
